# thyroid hormone binding (GO:0070324)

Organism: Mus musculus
Source: miEAA, GO Annotations indirect mature

microRNAs (9):
- mmu-miR-122-5p
- mmu-miR-145a-5p
- mmu-miR-190a-5p
- mmu-miR-344b-3p
- mmu-miR-465a-5p
- mmu-miR-465b-5p
- mmu-miR-465c-5p
- mmu-miR-712-5p
- mmu-miR-9-5p
